Organism: Homo sapiens
Source: DisGeNET, all sources
Class: Disease or Syndrome

Score below 0.1, mostly text-mined (6):
CSF3, CSF3R, ELANE, GFI1, STAT3, CXCR4

Disease: Neutropenia, severe chronic
UMLS: C2931027
